# resection

Organism: Homo sapiens
Source: Harmonizome dataset GeneRIF Biological Term Annotations
Set type: biological term
Association: gene-biological term associations from literature-supported statements describing functions of genes
Measurement: association by literature curation

Genes (166):
ACTN4, ADAM12, AFP, AICDA, ANGPT1, ANGPT2, APC, APOA5, ATM, ATR, BCL2, BDNF, BIRC5, BIRC6, BLM, BMP3, BRCA1, CA9, CALCA, CASP7, CASP8, CCND1, CD24, CDH2, CDKN1A,
CEACAM1, CEACAM5, CHRNA1, CIP2A, CKAP2, CNN1, CRP, CXCL12, DIABLO, DMBT1, DNA2, DOK2, DUSP6, DUT, E2F1, EFNA1, EGFR, ENG, EPCAM, EPO, ERBB2, ERCC1, ESR1, ETS1, EXO1,
F2, FLT1, FLT4, FOXM1, FSCN2, FXYD5, GPT, GRHPR, HDAC2, HGF, HIF1A, HNF1A, HNF4A, HRAS, HSF1, IDH1, IL10, IL23A, IL4R, IL6, INO80, ITGA2B, KAT2B, KIT, KITLG,
KRAS, KRT10, KRT19, LEP, LEPR, LMO4, MACC1, MAD1L1, MAP1LC3A, MCAM, MCM7, MDK, MGMT, MIF, MIR142, MIR21, MIR221, MIR29A, MIR34A, MLH1, MMP12, MRE11, MSH3, MTHFR, MYC,
NABP2, NBN, NDRG4, NOD2, NPPA, NPPB, NQO1, NRAS, PARP3, PDCD1, PDPN, PGF, PIWIL1, PRKAR1A, PRKDC, PROM1, PSIP1, PTGES, PTP4A3, PTPN2, RAD50, RBBP8, RIF1, RIPK1, RMI1,
RMI2, RNASE3, RRM1, RRM2, S100B, SDC1, SDHB, SELP, SERPINB3, SIRT6, SMAD2, SMAD4, SMAD6, SMARCAD1, SNAI1, SOX4, SPP1, STAT3, SUPT16H, TGFB1, TMPRSS11A, TNF, TNFAIP3, TNFRSF4, TNFRSF9,
TOP3A, TP53, TP53BP1, TPSAB1, TYMS, UCHL5, UIMC1, UMOD, UMPS, VEGFA, VIM, WRN, XRCC5, XRCC6, ZEB1, ZEB2
